Gene set: obsessive-compulsive personality disorder
Species: Homo sapiens
Database: Harmonizome dataset DISEASES Text-mining Gene-Disease Association Evidence Scores
Description: A personality disorder that is characterized by a pervasive pattern of preoccupation with orderliness, perfectionism, and mental and interpersonal control at the expense of flexibility, openness, and efficiency. (Human Disease Ontology, DOID_10932)
Set type: disease
Association: gene-disease associations from automated text-mining of biomedical literature
Measurement: association by text-mining

Genes (12):
CLPS SLC6A4 STOM SLITRK1 DRD3 IDS HSD11B2 MAEA SLC2A1 COMT DNAH8 LEP
